Osteopetrosis with renal tubular acidosis
Homo sapiens, Orphanet rare diseases and associated genes

Osteopetrosis with renal tubular acidosis is a rare disorder characterized by osteopetrosis, renal tubular acidosis (RTA), and neurological disorders related to cerebral calcifications.

Identifier: ORPHA:2785
Parent terms: is a Osteopetrosis and related disorders; is a Rare syndromic intellectual disability without multiple congenital anomalies/dysmorphic syndrome; is a Primary renal tubular acidosis

Associated genes (1):
- CA2 (carbonic anhydrase 2): disease-causing germline mutation(s)
